Organism: Mus musculus
Source: Rat Genome Database disease ontology annotations
Evidence codes: IAGP association of genotype and phenotype; ISO sequence orthology

Genes annotated directly (2):
- Sumf2 (sulfatase modifying factor 2): ISO from ClinVar
- Sumf1 (sulfatase modifying factor 1): IAGP from MouseDO

Disease: mucosulfatidosis
A sphingolipidosis that is characterized by leukodystrophy, ichthyosis, skeletal abnormalities and shortened life expectancy and has material basis in mutation in the SUMF1 gene that results in deficiency in multiple sulfatase enzymes.
Identifier: DOID:0050441
Synonyms: juvenile sulfatidoses; juvenile sulfatidosis; MSD; multiple sulfatase deficiencies; multiple sulfatase deficiency; multiple sulfatase deficiency disease
Parent terms: is a autosomal recessive disease; is a sphingolipidosis; is a Sulfatidosis
